Organism: Homo sapiens
Source: Probes & Drugs

Targets (11):
- PSMB9 (proteasome 20S subunit beta 9): inhibitor; covalent; biochemical pActivity 6.12; cellular pActivity 6.47
- PRE3: inhibitor; covalent
- PSMB2 (proteasome 20S subunit beta 2): biochemical pActivity 5.68; cellular pActivity 6.03
- PSMB8 (proteasome 20S subunit beta 8): inhibitor; covalent; biochemical pActivity 7.0; cellular pActivity 7.75
- PSMB10 (proteasome 20S subunit beta 10): inhibitor; covalent; biochemical pActivity 5.68; cellular pActivity 6.14
- PUP1: inhibitor; covalent
- PSMB1 (proteasome 20S subunit beta 1): biochemical pActivity 4.66
- PSMB7 (proteasome 20S subunit beta 7): inhibitor; covalent
- PSMB5 (proteasome 20S subunit beta 5): inhibitor; covalent; biochemical pActivity 6.38; cellular pActivity 6.38
- PSMB6 (proteasome 20S subunit beta 6): inhibitor; covalent
- PRE2: inhibitor; covalent

Compound: ONX-0914
